Structure: antennal segment 2 sense organ
Species: Drosophila melanogaster
Database: Alliance of Genome Resources curated wild-type expression
Description: Any sense organ (FBbt:00005155) that is part of some second segment of antenna (FBbt:00004514).
Identifier: FBbt:00005377
Parent terms: is a adult antennal sense organ; part of second segment of antenna
Child terms with annotated genes: Johnston organ (38); antennal segment 2 microchaeta (1)

Genes expressed here (1):
- Itpr (Inositol 1,4,5,-trisphosphate receptor): (adult stage, immunohistochemistry) PMID:7556937

Further genes annotated to more specific terms (39):
- Atpalpha (Na pump alpha subunit)
- Ubr3 (Ubr3 ubiquitin ligase)
- Dnaaf3 (Dynein axonemal assembly factor 3)
- Arr2 (Arrestin 2)
- CG32373 (uncharacterized protein)
- wtrw (water witch)
- fru (fruitless)
- cato (cousin of atonal)
- scrib (scribble)
- Rh3 (Rhodopsin 3)
- nan (nanchung)
- Os-C (Os-C)
- CAP (CAP)
- nrv2 (nervana 2)
- unc-4 (unc-4)
- nompC (no mechanoreceptor potential C)
- Wdr92 (WD repeat domain 92)
- Bmcp (bmcp)
- Dhc93AB (Dynein heavy chain at 93AB)
- E(spl)m2-BFM (Enhancer of split m2, Bearded family member)
- twy (twitchy)
- ato (atonal)
- chn (charlatan)
- CG8086 (uncharacterized protein)
- elav (embryonic lethal abnormal vision)
- dsx (doublesex)
- mir-263b (mir-263b stem loop)
- sens (senseless)
- iav (inactive)
- Rh6 (Rhodopsin 6)
- Ir75d (Ionotropic receptor 75d)
- trpl (transient receptor potential-like)
- Cep89 (Centrosomal protein 89kDa)
- CG13133 (uncharacterized protein)
- Gbeta76C (G protein beta subunit 76C)
- Cep164 (centrosomal protein 164)
- Dnaaf4 (Dynein axonemal assembly factor 4)
- yuri (yuri gagarin)
- neur (neuralized)
